Stillbirth
Rattus norvegicus, Rat Genome Database disease ontology annotations

The event that a FETUS is born dead or stillborn.

Identifier: DOID:9005745
Synonyms: Stillbirths
Parent terms: is a Fetal Death
Evidence codes: ISO sequence orthology

Genes annotated directly (5):
- Rit1 (Ras-like without CAAX 1): ISO from ClinVar PMID:25049390
- Ace (angiotensin I converting enzyme): ISO from ClinVar PMID:34906502
- Arsl (arylsulfatase L): ISO from ClinVar
- Cdk8 (cyclin-dependent kinase 8): ISO from ClinVar PMID:25741868
- Col1a2 (collagen type I alpha 2 chain): ISO from ClinVar PMID:25741868
